Organism: Homo sapiens
Source: miEAA, GO Annotations indirect mature

microRNAs (72):
hsa-miR-889-3p, hsa-miR-548ac, hsa-miR-3936, hsa-miR-219a-2-3p, hsa-miR-196a-5p, hsa-miR-548e-5p, hsa-miR-99a-3p, hsa-miR-548ah-3p, hsa-miR-3152-5p, hsa-miR-1205, hsa-miR-138-5p, hsa-miR-548z, hsa-miR-513a-3p, hsa-miR-124-3p, hsa-miR-3150a-3p, hsa-miR-19b-3p, hsa-miR-3678-3p, hsa-miR-361-5p, hsa-miR-298, hsa-miR-2467-3p, hsa-miR-3606-3p, hsa-miR-30a-5p, hsa-miR-151a-5p, hsa-miR-513c-3p, hsa-miR-6835-3p,
hsa-miR-5092, hsa-miR-6810-5p, hsa-miR-1255b-2-3p, hsa-miR-6500-3p, hsa-miR-6763-5p, hsa-miR-7159-3p, hsa-miR-4696, hsa-miR-450a-2-3p, hsa-miR-6738-3p, hsa-miR-548am-3p, hsa-miR-548ae-3p, hsa-miR-105-5p, hsa-miR-6857-5p, hsa-miR-3158-5p, hsa-miR-486-3p, hsa-miR-6756-3p, hsa-miR-548aj-3p, hsa-miR-148b-3p, hsa-miR-4719, hsa-miR-374a-3p, hsa-miR-376c-3p, hsa-miR-32-5p, hsa-miR-4482-3p, hsa-miR-29c-3p, hsa-miR-340-5p,
hsa-miR-548bb-3p, hsa-miR-548j-3p, hsa-miR-2110, hsa-miR-2115-3p, hsa-miR-6796-3p, hsa-miR-3127-3p, hsa-miR-4268, hsa-miR-17-3p, hsa-miR-548aq-3p, hsa-miR-92a-1-5p, hsa-miR-7853-5p, hsa-miR-548h-3p, hsa-miR-548d-3p, hsa-miR-6749-3p, hsa-miR-513b-5p, hsa-miR-99b-3p, hsa-miR-548x-3p, hsa-miR-544a, hsa-miR-6847-5p, hsa-miR-19a-3p, hsa-miR-6836-3p, hsa-miR-1184

microRNA set: negative regulation of dendrite development (GO:2000171)
